positive regulation of aggrephagy
Canis lupus familiaris, Gene Ontology annotations

Any process that activates or increases the frequency, rate or extent of aggrephagy.

Identifier: GO:1905337
Synonyms: up regulation of aggrephagy; up-regulation of aggrephagy; upregulation of aggrephagy
Parent terms: is a positive regulation of macroautophagy; is a regulation of aggrephagy
Regulates: positively regulates aggrephagy
Aspect: biological process
Evidence codes: IEA electronic annotation

Genes annotated directly: involved in, IEA (4):
ZDHHC19, HSPB8, BAG3, HTT
